microRNA set: vacuolar proton-transporting V-type ATPase, V1 domain (GO:0000221)
Species: Homo sapiens
Database: miEAA, GO Annotations indirect mature

microRNAs (200):
hsa-let-7a-5p, hsa-let-7b-5p, hsa-let-7c-5p, hsa-let-7d-5p, hsa-let-7e-5p, hsa-let-7f-5p, hsa-let-7g-5p, hsa-let-7i-5p, hsa-miR-1-3p, hsa-miR-10a-3p, hsa-miR-1236-5p, hsa-miR-1247-3p, hsa-miR-1249-5p, hsa-miR-125a-3p, hsa-miR-1262, hsa-miR-1273h-5p, hsa-miR-1276, hsa-miR-128-3p, hsa-miR-130a-3p, hsa-miR-130b-3p, hsa-miR-1321, hsa-miR-138-1-3p, hsa-miR-1468-3p, hsa-miR-149-3p, hsa-miR-155-5p,
hsa-miR-16-2-3p, hsa-miR-16-5p, hsa-miR-186-5p, hsa-miR-18a-3p, hsa-miR-192-5p, hsa-miR-194-5p, hsa-miR-195-3p, hsa-miR-196a-5p, hsa-miR-196b-5p, hsa-miR-19a-3p, hsa-miR-19b-3p, hsa-miR-200b-3p, hsa-miR-200c-3p, hsa-miR-202-3p, hsa-miR-215-5p, hsa-miR-218-5p, hsa-miR-221-3p, hsa-miR-24-3p, hsa-miR-26b-5p, hsa-miR-299-5p, hsa-miR-301a-3p, hsa-miR-301b-3p, hsa-miR-302a-3p, hsa-miR-302b-3p, hsa-miR-302c-3p,
hsa-miR-302d-3p, hsa-miR-302e, hsa-miR-3064-3p, hsa-miR-30a-5p, hsa-miR-30b-3p, hsa-miR-30c-1-3p, hsa-miR-30c-2-3p, hsa-miR-30c-5p, hsa-miR-3122, hsa-miR-3125, hsa-miR-3133, hsa-miR-3148, hsa-miR-3155a, hsa-miR-3155b, hsa-miR-3175, hsa-miR-3184-5p, hsa-miR-320a-3p, hsa-miR-323b-3p, hsa-miR-34a-5p, hsa-miR-34c-5p, hsa-miR-361-5p, hsa-miR-3617-5p, hsa-miR-3666, hsa-miR-3681-5p, hsa-miR-3689a-3p,
hsa-miR-3689b-3p, hsa-miR-3689c, hsa-miR-372-3p, hsa-miR-373-3p, hsa-miR-374a-5p, hsa-miR-374b-5p, hsa-miR-3910, hsa-miR-3913-5p, hsa-miR-3916, hsa-miR-3942-5p, hsa-miR-410-3p, hsa-miR-423-5p, hsa-miR-4284, hsa-miR-429, hsa-miR-4295, hsa-miR-4311, hsa-miR-4317, hsa-miR-4423-3p, hsa-miR-4458, hsa-miR-4496, hsa-miR-449a, hsa-miR-449b-5p, hsa-miR-4500, hsa-miR-4506, hsa-miR-450a-1-3p,
hsa-miR-4510, hsa-miR-4517, hsa-miR-4523, hsa-miR-4530, hsa-miR-4537, hsa-miR-454-3p, hsa-miR-4668-3p, hsa-miR-4688, hsa-miR-4693-3p, hsa-miR-4701-3p, hsa-miR-4703-5p, hsa-miR-4704-5p, hsa-miR-4708-3p, hsa-miR-4709-3p, hsa-miR-4715-3p, hsa-miR-4728-5p, hsa-miR-4739, hsa-miR-4744, hsa-miR-4756-5p, hsa-miR-4760-5p, hsa-miR-4764-3p, hsa-miR-4765, hsa-miR-4797-5p, hsa-miR-484, hsa-miR-486-3p,
hsa-miR-5003-5p, hsa-miR-5008-5p, hsa-miR-503-5p, hsa-miR-513b-5p, hsa-miR-516a-3p, hsa-miR-516b-3p, hsa-miR-5187-3p, hsa-miR-519a-3p, hsa-miR-519b-3p, hsa-miR-519c-3p, hsa-miR-520a-3p, hsa-miR-520b-3p, hsa-miR-520c-3p, hsa-miR-520d-3p, hsa-miR-520e-3p, hsa-miR-542-3p, hsa-miR-544a, hsa-miR-548aj-5p, hsa-miR-548aw, hsa-miR-548e-5p, hsa-miR-548f-5p, hsa-miR-548g-5p, hsa-miR-548u, hsa-miR-548v, hsa-miR-548x-5p,
hsa-miR-570-3p, hsa-miR-577, hsa-miR-583, hsa-miR-6077, hsa-miR-6082, hsa-miR-6127, hsa-miR-6129, hsa-miR-6130, hsa-miR-6133, hsa-miR-641, hsa-miR-6501-3p, hsa-miR-6502-3p, hsa-miR-6512-5p, hsa-miR-6513-5p, hsa-miR-6515-5p, hsa-miR-6736-5p, hsa-miR-6740-5p, hsa-miR-6743-5p, hsa-miR-6760-5p, hsa-miR-6779-5p, hsa-miR-6780a-5p, hsa-miR-6785-5p, hsa-miR-6788-5p, hsa-miR-6797-5p, hsa-miR-6799-5p,
hsa-miR-6801-5p, hsa-miR-6807-5p, hsa-miR-6809-5p, hsa-miR-6825-3p, hsa-miR-6827-5p, hsa-miR-6849-5p, hsa-miR-6851-3p, hsa-miR-6859-5p, hsa-miR-6873-5p, hsa-miR-6881-3p, hsa-miR-6883-5p, hsa-miR-6886-3p, hsa-miR-7106-5p, hsa-miR-7161-5p, hsa-miR-7162-5p, hsa-miR-769-3p, hsa-miR-7847-3p, hsa-miR-7977, hsa-miR-8061, hsa-miR-8063, hsa-miR-877-3p, hsa-miR-887-5p, hsa-miR-9-5p, hsa-miR-9500, hsa-miR-98-5p
